Set: Myotonia
Species: Homo sapiens
Database: Harmonizome dataset DisGeNET Gene-Disease Associations
Description: An involuntary and painless delay in the relaxation of skeletal muscle following contraction or electrical stimulation. (Human Phenotype Ontology, HP_0002486)
Link: https://www.disgenet.org/browser/0/1/0/C0553604
Set type: disease
Association: gene-disease associations curated from genetic association studies
Measurement: genetic association by data aggregation from genome-wide association and other genetic association studies

Genes (169):
LOC101060233, JPH3, FSD1L, RAP2B, SRSF2, F5, SLPI, IL4, CYP2A6, CELF2, RSPH6A, PDLIM3, SLC2A1, TCF4, TP53, INTS2, NEK6, DYSF, REM1, TNF, BIN1, CEBPD, FXN, MMP1, TNNI3,
GGCT, IL1B, CXCL12, SLC35G1, PRKCA, OPN1MW2, PSPH, GGTLC1, MBNL2, RRAS, TCIRG1, KCNN3, CCND3, FGF3, MEF2A, QTRT1, RAB1B, CDC42BPB, ASB2, QPCT, PSPN, DDX5, GH1, DMPK, RBMS3,
RBFOX1, PGD, C9orf72, ACTB, BUB1, DMD, ALB, ATXN3, MTMR1, MSH3, FEN1, USP14, SRRM2, MSMB, CLIP1, CNBP, CELF6, CTCF, LDB3, GHRH, MLH1, CLCN1, CD59, INTS1, FAM107B,
MAK16, OXA1L, ST8SIA4, SCN4A, SYN1, CLIP2, LOC102724197, LDLR, HCRT, UGT8, BPIFA2, PLCB1, IL6, RANGAP1, MRC1, APOE, GSK3B, ROCK2, DESI1, ARF3, NAT10, MSH2, PEPD, INSR, MYOG,
CCL27, OPN1MW, MSTN, GPR4, APOC2, FSD1, MAPT, SCN5A, MEF2C, WASL, CELF1, ATXN1, AKT1, PRKAA1, CIC, STXBP3, NKX2-5, MBNL1, CKM, DMWD, RAB6B, SRF, CDC42BPA, SIX5, TNNT1,
DDX6, PRKAA2, FGF21, RIDA, CXCR4, WNT1, RAN, POMC, AMH, GC, ATP1A3, PNO1, APOC1, CYP2A7, ALPP, CLC, REG1A, ROCK1, AMPH, CYP2B6, PRRT2, PRKCG, IL10, CCT3, CYP2A13,
IRF4, PRKCB, PRKAB1, VEGFA, KCNQ1, ATRNL1, JAK2, CDC42, SLC1A2, MMD, BCL3, PTBP1, RAP1B, ERCC1, TNFRSF12A, SPEN, PRNP, MTM1, ASRGL1
